Organism: Danio rerio
Source: Alliance of Genome Resources disease annotations
Evidence codes: IEA electronic annotation

Associated genes (2):
- cxcr4b (C-X-C motif chemokine receptor 4b): implicated via orthology, IEA based on CXCR4 (Hsa), Cxcr4 (Mmu)
- cxcr4a (C-X-C motif chemokine receptor 4a): implicated via orthology, IEA based on CXCR4 (Hsa), Cxcr4 (Mmu)

Disease: WHIM syndrome 1
An immunodeficiency disease that is characterized by neutropenia, hypogammaglobulinemia, and extensive human papillomavirus infection and that has material basis in heterozygous mutation in the CXCR4 gene on chromosome 2q22.
Identifier: DOID:0060591
Synonyms: CXCR4-RELATED CONDITION; warts, hypogammaglobulinemia, infections, and myelokathexis syndrome 1; WHIMS1
Parent terms: is a autosomal dominant disease; is a skin papilloma; is a WHIM Syndrome
